Organism: Drosophila melanogaster
Source: FlyBase phenotype annotations (phenotypic class, or the anatomical structure affected)

Genes whose perturbation gives this phenotype (2):
- insc (inscuteable): insc<8> PMID:9428422
- numb (numb): numb<1> PMID:9428422; numb<1> PMID:9716535

Phenotype: abdominal 3 lateral adult muscle precursor cell
Any abdominal lateral adult muscle precursor cell (FBbt:00003243) that is part of some abdominal segment 3 (FBbt:00000024).
Identifier: FBbt:00003246
Synonyms: lateral adult muscle precursor cluster abdominal 3
Parent terms: is a abdominal lateral adult muscle precursor cell; part of abdominal segment 3
